GO term: protein depalmitoylation
Species: Rattus norvegicus
Database: Gene Ontology annotations
Description: The removal of palymitoyl groups from a lipoprotein.
Identifier: GO:0002084
Parent terms: is a protein deacylation; is a lipoprotein catabolic process; is a macromolecule depalmitoylation
Aspect: biological process
Evidence codes: ISS sequence or structural similarity

Genes annotated directly (3):
- Abhd10 (abhydrolase domain containing 10, depalmitoylase): involved in, ISS
- Lypla1 (lysophospholipase 1): involved in, ISS
- Ppt1 (palmitoyl-protein thioesterase 1): involved in, ISS; ISS PMID:8895569
